GO term: cobalt ion binding
Species: Danio rerio
Database: Gene Ontology annotations
Description: Binding to a cobalt ion (Co2+).
Identifier: GO:0050897
Synonyms: Co ion binding; cobalt binding
Parent terms: is a transition metal ion binding
Aspect: molecular function
Evidence codes: IEA electronic annotation

Genes annotated directly (1):
- zgc:103559 (zgc:103559): enables, IEA
